Set: PEBP1
Species: Homo sapiens
Database: Harmonizome dataset Pathway Commons Protein-Protein Interactions
Description: phosphatidylethanolamine binding protein 1.  (NCBI Entrez Gene Database, 5037)
Link: http://www.ncbi.nlm.nih.gov/gene/5037
Set type: interacting protein
Association: protein-protein associations from low-throughput or high-throughput protein-protein interaction data
Measurement: association by data aggregation

Genes (620):
TUFM, FTO, GTPBP4, NEFM, PRKDC, MARS1, PABPC4, LUC7L2, PSMA3, RAB11FIP5, G3BP1, SSR4, RPS4X, FUS, SYN2, RPS13, RPL10L, CACHD1, WDR62, TUBB, HSPD1, LYAR, ECH1, PHB1, ATG4B,
HSPA9, NCBP1, MAP3K7, SNRPA, GRB10, YWHAE, GUK1, CNTNAP2, MCCC2, RBM39, CSTA, PABPN1, RBM4B, SRSF1, NUDT1, ATP5F1B, RPS5, GABARAP, HNRNPH3, CDSN, PSMA4, KRT71, TIA1, PLOD1, PTPN11,
RPL14, SMN2, H1-2, IGBP1, PFDN2, PDIA3, HSP90B1, MYBBP1A, PYGL, HIRIP3, ANXA2, NOM1, CDIPT, BPNT1, DTD1, TWF2, HNRNPH1, PCP4L1, DDX17, PRDX6, YAE1, PLOD3, EIF5A, CANX, TUBA4A,
KRT24, PKP1, FTSJ1, KRT2, CCT7, SMARCA4, FLNA, RPS11, TPI1, RPS19, RPL10A, MOV10, SMYD2, DSP, RPS2, GPI, ALDOA, PACS1, PHB2, RBM28, VAMP2, SPTAN1, GDI2, ENO1, CDK2,
RCN2, RPS10, SEC23B, HNRNPDL, AHSA1, ENO3, H2BC13, VIM, ATG3, FYCO1, TUBB1, RPL24, CTSA, BAG3, KRT33B, GPC4, SNRPF, RPTN, RTRAF, JUP, U2AF2, MATR3, RNH1, IPO5, ALYREF,
HSPE1, CDC5L, SNRPE, RCBTB1, SRSF5, HACD3, RPLP1, HSPA1L, INCENP, MRPL16, THBS1, SNRNP27, HLA-B, PCMT1, CDCA8, GRWD1, DOK7, TGM3, SRSF3, TUBB3, AGO2, SNRPD3, FLG2, SRSF11, SLC25A3,
PSMA1, RAB14, UCHL1, HSPA8, KRT82, SMARCB1, NEK9, DSG1, PSMA6, STIP1, RO60, SEC24C, SNRPD1, POLR2E, PAIP2, TUBA1C, PAICS, TRA2A, SSBP1, NUP88, LANCL1, SPTBN1, BCL2L2-PABPN1, LTN1, KRT77,
LPCAT2, KRT14, IGF2BP1, PRPH, NFKB1, STXBP1, CKAP4, IMPDH2, RPL3, CAB39, DSG4, CCT2, SSB, RPS20, NIPSNAP1, UBE3B, MAPRE1, KYAT3, PSMB2, PRPF6, PURA, HNRNPC, DYNLL1, HSP90AA2P, HSPA6,
U2AF1, NUCLEOLIN, UNC80, PPP3R1, MDH2, TUT4, RPL30, DNM1, ATP6V1G2, NPM1, EIF2AK2, RFC4, RPL6, PKM, HRNR, RAE1, KRT85, DUT, RPL18, ANKAR, HSPA7, PRDX1, PSMA2, TUBB4B, RPL10,
H4C6, MAP2K1, MIF, IQCB1, ELAVL1, HNRNPF, TUBA1A, TSLIG3A, PRKCQ, HNRNPA0, RPL23A, SGPL1, DDX1, PDCD6, DHX36, DOK1, SERBP1, ENO2, KRT78, FAU, TAF15, PGAM1, HSPA4, SQOR, RPLP2,
RPS17, PRPF19, KRT3, EEF1G, MDH1, GDI1, G3BP2, LDHAL6A, RANBP2, RAF1, UBE2K, TRIM28, IGF2BP3, DCD, TRIM21, PSPC1, PRKD3, ILF2, BOLA2, GABARAPL2, SERPINH1, PRMT1, CTPS1, RPL13, RPL7,
KRT35, CALM1, RRBP1, RFC1, STRBP, TSR2, VHL, PPIA, ATG16L1, H2AC4, RAB3C, DDAH1, RPL35A, PSMB5, WDR5, EPRS1, SKP1, PRKCD, PRKCG, FTSJ3, HSPA4L, S100A9, NAP1L4, EXOSC3, CKB,
PRKCI, IQGAP3, HADHA, RAB35, ERC2, NUP188, EWSR1, GRK2, RPS15A, TMEM160, KRT6B, PSMB3, AZGP1, AURKB, SNRPD2, DRC4, HNRNPR, TARDBP, RPS3, TCP1, PPP1CC, EMD, OXCT1, CARM1, THOC6,
GARS1, ANGPT2, TRIM45, SFPQ, KRT13, NUDT21, HNRNPUL1, CALB1, RPL36, CCT3, PPP2R1A, CKM, PFN2, ARG1, DGAT2L7P, KHSRP, CEP290, CHUK, RPL11, PHGDH, DDX3X, ACTBL2, KRT80, HSPB1, CAPZB,
IKBKB, ASPH, ATP5F1A, FBXO2, DPYSL2, GAPDH, STC2, STRAP, CAD, PPARD, HSP90AA1, UBA52, EBNA1BP2, SNRPG, PRKD2, TUBB6, EEF1B2, MYO1C, TUBB2A, RPL7A, TIAL1, CALCOCO2, RPL22, PGK1, PRKCZ,
PPP3CB, CPLX1, BIRC5, P4HB, HNRNPL, SNRPB, PFN1, HNRNPH2, CCT6A, CRISPLD2, EXOC1, TXN, RPS9, C18orf32, GEMIN4, EEF2, CLTCL1, EPB41, LGALS3BP, AAK1, PINX1, MYH9, DHX9, HSP90AB1, XPOT,
GM2A, SLC5A3, DHX15, ANK2, NIPSNAP2, RPS16, PSMA5, ACTA2, WBP2, SQSTM1, LARP1, YWHAZ, PIK3R1, PEA15, TTBK2, TRAP1, RBMXL2, CUL3, DDX24, PRPF38B, UBA5, CKMT1A, RPLP0, C1QBP, AGO1,
DNAJA1, PUF60, RPS8, SNRNP200, RPL28, PWP1, NBR1, TGM1, TNRC6B, KRT75, YBX3, HADHB, IRGQ, SMARCC1, RRP1, H2BC21, SRSF7, ILF3, GSTM1, NAP1L1, H1-10, RPL4, GTF3C3, SERPINB3, SRSF2,
DAP3, SEC16A, NOC3L, MPP2, GNAI1, RPL19, PRDX4, ACAT1, PCP4, ALB, EIF4A1, SMC1A, UBC, HBA2, XRCC5, CALR, PRKCH, FSCN1, RPL15, RPS18, PLRG1, HNRNPA1, PDIA6, HSPA1B, TMBIM4,
LIN7A, HNF1A, EEF1A1, LOX, DDX21, MAG, PRDX3, HSPA5, SRSF10, KEAP1, PDXK, HNRNPA2B1, PAK2, RBBP4, MED10, ACTB, SLC25A5, GEMIN2, MAP3K14, AGL, NUDT3, RPL34, HNRNPU, HYOU1, RPS24,
NR2C2, SYNCRIP, XRCC6, KRT6C, SRSF4, DAZAP1, GPC6, WDR77, TUBB8, ATP1A1, PRKD1, HSPH1, PSMB7, CALU, PSMB6, ALDH3A2, KRT5, PTBP1, KRT76, SNRNP70, PTGR1, TUBA4B, MAP1B, RFC2, HSD17B10,
RPL8, YBX1, UBE2V1, SDHA, TRAF6, ZNF638, RPS23, SNRPC, DHX30, DNAJC10, FAR1, RAB1A, DDX5, CLTC, KRT1, EXOC4, RPL21, HNRNPM, HNRNPAB, SVOPL, SPATA24, DLST, NOP2, RPL27, FLNC,
GFAP, PABPC1, KRT31, LRRC15, KARS1, HNRNPD, TUBA1B, RPS25, ITGA11, CHTOP, RPL23, RPL5, QDPR, NUP210, TMC1, MTPN, ALOX15, SMARCC2, HNRNPA3, SEC23A, CPSF6, RTCB, KRT9, RPL13A, PRKCE,
GSTP1, NKX3-1, PRKCB, FH, KRT16, EFTUD2, SH3BGRL2, RPS7, ANKFY1, MAPK1, GUCY2F, RPL31, DYNC1LI1, PRKCA, NEDD4, AAMP, RBM34, HNRNPK, MSR1, RSL1D1, KRT6A, PSMB1, RPS6, STBD1, KRT10,
RPL12, EEF1A2, TFG, XRN2, PGD, GSDMB, RANBP6, YWHAB, SF3B4, PRDX2, PACSIN3, AKT1, TOP1, ATG7, TBC1D2B, IGHG1, VSIG8, PAFAH1B1, PSMA7, DPF2
